Organism: Caenorhabditis elegans
Source: Gene Ontology annotations
Aspect: biological process
Evidence codes: IDA direct assay

Genes annotated directly (2):
- egl-1 (Programmed cell death activator egl-1): involved in, IDA PMID:16208361
- wrm-1 (Armadillo repeat-containing protein wrm-1): involved in, IDA (has output serine/threonine protein kinase complex) PMID:25548171

Further genes annotated to more specific terms (10):
spdl-1, tppp-1, T13F2.2, F53E2.2, cas-2, knl-3, rpt-4, daam-1, rod-1, ndc-80

GO term: positive regulation of protein-containing complex assembly
Any process that activates or increases the frequency, rate or extent of protein complex assembly.
Identifier: GO:0031334
Synonyms: up regulation of protein complex assembly; up-regulation of protein complex assembly; upregulation of protein complex assembly
Parent terms: is a regulation of protein-containing complex assembly; is a positive regulation of cellular component biogenesis; is a positive regulation of cellular component organization
Regulates: positively regulates protein-containing complex assembly
Child terms with annotated genes: positive regulation of protein polymerization (4); positive regulation of RNA polymerase II transcription preinitiation complex assembly (2); positive regulation of kinetochore assembly (4)
